microRNA set: ERCC2
Species: Homo sapiens
Database: miEAA, TransmiR Transcription factors precursor

microRNAs (11):
hsa-mir-10396a hsa-mir-12136 hsa-mir-1248 hsa-mir-3198-2 hsa-mir-3648-2 hsa-mir-4666a hsa-mir-5087 hsa-mir-554 hsa-mir-568 hsa-mir-6077 hsa-mir-612
